# Unchar-12 iModulon

Organism: Bradyrhizobium diazoefficiens USDA 110
Source: iModulonDB, dataset modulome
Method: independent component analysis of an RNA expression compendium
Expression variance explained: 0.32%

Member genes:
- bll2704
- bll6098
- bsl6099
- bsl6101
- bll6100
- bll6102
- blr3024
- bll6104
- bll6110
- bll6112
- bsl7850
- bsr3027
- blr2520
- blr8226
- bll6134
- bll6133
- bll7849
- bsl6108
- bsr3760
- bll5629
- bsr7392
- blr3761
- bll6634
- bsr7390
- blr6887
- bsr4248
- bll6061
- bsl7691
- blr7852

Regulator: Unchar
Function: Unknown
Category: Uncharacterized
